Disease: hypomyelinating leukodystrophy 3
Species: Rattus norvegicus
Database: Rat Genome Database disease ontology annotations
Description: A hypomyelinating leukodystrophy characterized by autosomal recessive inheritance of early infantile onset of global developmental delay, lack of development, lack of speech acquisition, and peripheral spasticity associated with decreased myelination in the central nervous system that has material basis in homozygous mutation in the AIMP1 gene on chromosome 4q24.
Identifier: DOID:0060790
Synonyms: HLD3; leukodystrophy, hypomyelinating, 3; Pelizaeus-Merzbacher-like disease, autosomal recessive, 2; Pelizaeus-Merzbacher-like disease due to AIMP1 mutation; perinatal sudanophilic leukodystrophy
Parent terms: is a autosomal recessive disease; is a hypomyelinating leukodystrophy
Evidence codes: ISO sequence orthology

Genes annotated directly (1):
- Aimp1 (aminoacyl tRNA synthetase complex-interacting multifunctional protein 1): ISO from OMIM; ISO from ClinVar PMID:21092922
